Transcription factor: Dmel\CG7271 (uncharacterized protein)
Species: Drosophila melanogaster
Database: TFLink, small- and large-scale evidence

Targets (3):
NaCP60E, sp3, RpL41
